Organism: Mus musculus (genes given as human orthologs)
Source: Harmonizome dataset Allen Brain Atlas Adult Mouse Brain Tissue Gene Expression Profiles
Set type: tissue
Association: gene-tissue associations by differential expression of gene across tissues
Measurement: gene expression by in situ hybridization

High expression (730):
CYP17A1, KRT80, PGPEP1L, TREML2, C1orf50, CRISP1, SERINC2, FANCD2, UBE2E2, SLC15A4, KIAA1217, SDK2, C1orf162, CDON, POLR1C, FAM13C, YWHAE, TBC1D24, ERBIN, YBX2, RNASE12, CCDC12, COL12A1, TLR2, ARHGAP25,
IGSF21, ADGRF1, GPR82, ART3, TAS2R10, ISG20L2, DYRK2, DENND4B, AHR, SLC2A9, RGS11, TMEM63C, TBC1D25, SNAP25, MYL4, SSBP3, SLA, INPPL1, SASH3, TSGA10IP, MTR, CADM4, ST6GAL2, ALG6, PTGS1,
SYCE2, ACTR6, OR56A4, NDST1, NPTX1, CLIC5, ZDHHC9, HS3ST2, CFAP251, GRIK3, FGF17, PIGH, PDE7A, CHSY3, YPEL1, LENG9, LRFN2, UCMA, EPHB6, SLC35F1, SIM1, GPR176, DNM1, KCNIP3, SREBF2,
HIVEP1, FAM131B, DOC2A, NT5C3A, KCTD17, RAI14, GGPS1, HNRNPLL, NCALD, ADNP, BUB1B, GALNT14, PIP4K2C, RPRM, FAM163B, KREMEN1, BMP3, C6orf163, MDGA2, TLE4, TBR1, SLC35F4, SMAP1, KLHL42, OOEP,
PTP4A1, PNPLA5, EPN2, OTOA, CDH11, ME3, CENPI, UXT, TMEM50A, MMP16, RMDN1, REG4, AFG1L, PER3, TM4SF5, MPHOSPH9, CLK3, SGTB, B3GALT2, WDR1, NDUFC2, IMP4, LYPD8, AMBN, SLC1A2,
CWH43, RNF133, CLCF1, CHIT1, SEPTIN7, SLC6A18, MEFV, FMN2, VPS13A, CTCF, DKK3, ASAP2, LYPD5, WWOX, METTL9, TEX10, PCDHB2, ZNF287, SNUPN, ATP7A, OC90, PAK5, RELL1, SLC2A6, CHRNA5,
GTF3C1, NUDT3, GNG12, TMEM151A, MAPK11, PRICKLE1, HNMT, LSP1, ITSN2, SCAMP5, HERC4, NMRAL1, DTWD2, C8orf34, TMEM74, HK1, HPCAL4, ATP13A1, RPS6KA3, MTERF2, TMC2, RUBCN, CDIPT, OGFRL1, OSTN,
C1orf56, RAB26, RASAL1, RUNX2, PTK2, GLB1L2, SMIM23, PTPRU, GK5, INTS7, TYROBP, TANC2, SLC30A5, SUMO3, PSMB10, TEDC1, PSMD2, FXYD7, OR1L6, PLCL2, SEMA5A, ORC4, CCL5, SEC14L3, PDPK1,
SFT2D1, CCN2, SCG3, CPLX3, SAA2-SAA4, MAP10, CNTLN, RXFP2, LDHC, KCTD20, ADGRL1, HILPDA, FBLN2, MMP17, NTAQ1, GRM3, ATP6V1D, RNF24, HDAC10, OR10J5, KLB, KLHDC3, POPDC2, OPA3, MSL3,
TTC9B, ABCB7, DYNLL1, FRMPD4, VPS4B, SPATA31F1, JUP, PPP3CB, SLC6A13, PRSS35, OR1M1, CYB5A, USH2A, ZNF365, SLC50A1, CIPC, PRRT3, ANTXRL, IL17RA, CSGALNACT1, OR1Q1, SLC22A1, NUDT19, DTX4, RBBP9,
ARHGAP23, PRSS12, TEX47, RAP1GDS1, CYTH4, GALNT9, SCAI, CLDN12, DIP2B, CPXCR1, ALDH1B1, CENPB, P4HA1, STK32C, SLC35F3, MADD, ROGDI, ATF6, DACT1, USP7, RNPEP, TTF2, ELL2, SNX13, RPH3A,
PIANP, GPM6A, CD22, ATP6V0D1, C1orf210, WASF3, EID1, ATP23, CSTA, TSC2, CHST3, FRRS1L, OPLAH, PTH, C10orf90, SEPTIN3, HNRNPH2, ANXA7, SRR, HDAC4, PRADC1, TNPO2, LSS, SYN1, NEK6,
GRM8, GPR139, MED11, IGF1R, PPP3R2, NIT1, CWC25, CEMIP2, ITGA7, USP46, ADAM18, P3H2, COMMD4, PFKM, PCDHA4, PPID, EXOC7, NMT1, OCEL1, OR5AR1, SAMD12, DUSP7, DYNLT5, CCK, EDC4,
SRPX, CSMD1, CRYL1, TELO2, SUB1, SMNDC1, PHRF1, ZNF488, ABCD1, SNCA, SNW1, KIAA0319, ASAP1, KRT16, VAMP2, APBA2, MBIP, ADCY1, TRIM50, WNT10A, THBS2, TPR, KLF10, PODN, CDKL3,
STIM2, UBN1, ITGAD, PPP6R1, CPE, SV2B, FOXM1, CNTN1, RTN1, PABPC5, STMN1, LRP1B, CDK8, PTPN11, TCAF1, SYT12, AP2S1, PRNP, CDH18, ALDH3A1, LIMCH1, UNC13A, EPS15, FCER1A, NDUFB9,
RASSF6, WDR4, TMEM40, LRIF1, NOPCHAP1, PCLO, MSX2, SH3GL2, DLC1, ZER1, PPP1R37, ZFYVE21, TRIM23, DCLRE1C, XRN1, SLC35B1, IRF4, MRPL38, ENO3, EMC3, NCBP2, MAP2K4, NECAB3, NSD3, RNASEL,
CEP89, PIK3R2, MAP1LC3A, CCDC185, SSTR4, TSHR, SPRR3, DNAJC5B, MOB1A, HOXD4, MYO3A, SIGIRR, TCP1, TMEM178A, RILPL2, GSTM3, CDK1, TEX28, LRP2, FAR1, FAM124A, BHLHE23, ATP6V0C, PGAM5, CRTAM,
MAGI2, STRN4, SYT7, B3GAT1, NPTX2, PTP4A3, PASK, PRKCE, SCN2A, PCDHA5, CEL, SEMA5B, MAP3K10, MSL1, PIK3R1, STX6, MARCHF10, PPP3R1, ARNT2, TFEB, LDHA, SPOCK1, C11orf52, SLC26A1, LOXL4,
CORT, ESF1, SYT8, GMPR, ADAM10, TLK1, GCDH, CA13, AFAP1L1, KCNJ6, VSIG10L, BRK1, SPON1, MARCHF6, COBLL1, PHACTR1, LACTB2, GDPD4, FHL2, IFT54, ZC3H12D, ADGRG6, AFDN, PPFIA3, CEBPD,
NGRN, COXFA4L3, NPLOC4, SPN, SPATA33, SULF2, CCND2, HSPA4, TKTL1, LHX4, LRP4, ARL5B, ARNT, RNF141, EGLN3, BRME1, OSTM1, USF2, NCF1, NASP, ME1, PLXNA2, ACYP1, GPR55, BMERB1,
ADSS2, SHCBP1L, STK25, FXYD5, TRIM40, RPTOR, CD2BP2, MAP3K5, TRUB2, RAPGEF1, PRRC1, ASIC2, ADAMTS7, RNASE11, DNASE1L3, PSD3, SYT16, MARS2, ALX4, SDK1, ANKRD27, LY6G5C, HIVEP3, PCDHA9, NGF,
ATG16L1, OR6A2, JMY, MAP1B, SLC35F5, ZBTB43, UQCC4, KLF9, PHF21A, PCDHA12, ABCB10, SNRPB2, MPHOSPH10, ZNF408, RAB3IP, ROS1, LYPD6, PDE1A, UNC5A, ADAMTS16, RABGAP1L, PTPN20, ZDHHC24, MRC2, PPME1,
VIPR1, KHDRBS3, IRF2BPL, HERPUD2, CNGA1, RBM17, RPL7L1, LPCAT4, SEL1L3, TSPAN5, NXPH3, JCAD, COL5A1, CPB2, SLC25A22, RAP1GAP2, RTN3, TRIM8, METTL5, LPP, FPGS, NMRK2, RPL27, SULF1, CIC,
SEMA4B, PCDHA3, GNB1, NPAS3, DLG2, CTBS, SLC25A43, OXLD1, LYPLAL1, STARD6, S1PR3, CCDC134, WDR64, PDGFC, SLC49A4, DOK5, ORC6, WDR47, TMTC2, TLE1, PFKP, NAALADL2, NCAPG2, CELSR2, PDXP,
GPD1, DNMT3L, GPR19, RTP2, TLL1, PEX7, BACE1, PARP4, PRKCG, ASH1L, MZT1, AIRIM, FLRT1, LTO1, NEIL2, MYO5A, RNF114, KCNH7, RAP1B, NPEPL1, PALM3, SYT5, TMEM132A, PPP6C, SATB2,
PCDHA11, PRKAG2, KCNMB4, GLI3, GADL1, SP8, ZMYM2, ALG10, POLD3, CDK13, THOP1, DENND4A, ICA1, NUDT11, BBLN, DMRT1, CRKL, RHOU, ASB7, NCF4, FAM76A, ZFPM2, ZFP2, RHOT2, ATL1,
RASL10A, MROH9, MB, CNIH2, ELP5, SYNGR4, TNFSF13, LIN52, UBE2K, FZD2, NPY, TMEM150A, PIERCE1, PUM1, TRMT10C, MS4A2, COX15, FOSB, MPEG1, COL6A6, GLI1, AGXT2, ATP6AP2, PRSS33, NT5C,
DPM1, DOCK2, ZNF605, MIEF2, FTMT, LARGE1, CDCA2, C17orf67, PCDHGB1, HACE1, TOGARAM1, JAM3, ZSCAN5B, POLR1F, PSPN, USP34, PI15, FCN1, TPX2, KRT31, JADE2, RNF186, VPS35, ABCD2, IER5,
TOP2A, RAB33A, OGA, UMPS, BSN, RFTN2, NEUROD6, RC3H1, DPY19L1, ATP2B4, SGMS1, ETV5, CHD9, SLC39A2, INTS14, DSG3, CXXC5, FYB2, TP53INP2, UAP1, MPP7, CCDC32, ACAP2, IL11RA, YY1,
CASP6, C16orf78, CSNK2A1, POLR2H, GRK6

Low expression (495):
PCDHA2, POU4F3, TMCO4, COA4, PRELP, PARD3, PFKFB1, UNC13D, ZBTB14, ZC3H12C, NLRP5, KRT26, MPP4, ITIH2, TREML1, MEPE, AEBP1, LIM2, ASF1B, PRRG4, CYSRT1, IL2RB, GDF9, GPR141, FIGNL1,
ACAP1, FGD5, ZNF175, PATL2, LRRC1, DYNLT2B, USP51, SNX27, SINHCAF, HLCS, OAS2, GBP2, DMC1, MBD5, ERCC6L, TAS2R42, BMP6, MATN3, SYNE1, UBE2F, S100A3, TTLL3, TXNRD2, ALDH9A1, CHPT1,
GLDN, ANKRD35, RCL1, FSHB, TMPRSS11D, TCIM, CNDP1, CBR1, TAS2R1, MIDEAS, MRPL35, HAPLN2, KIRREL2, NME4, MMEL1, NMUR2, SCNN1A, ARHGAP17, CUX2, SLC45A2, ANGPT1, SHMT2, FKTN, IL1R1, CPB1,
SRGAP1, SLC34A2, AKTIP, ABCB4, CDH22, METTL22, EPHX1, ZNF598, AGFG2, DPY19L4, WFDC8, CCRL2, KCTD19, LY6G6D, AS3MT, ITIH5, PROC, GALNT1, FBRS, LCP1, CDH17, KRT28, GFI1B, ANGPT2, ZFAND2B,
GDPGP1, FBXO44, KRT40, HOXD8, ACCS, VARS2, CATSPERB, CDC73, COMMD5, SDC4, BTNL2, TMPRSS6, RAB27A, DCDC1, ARL11, DSE, GSTM4, EGFL6, ABCG8, PLAAT3, CRIPTO, CRYBG3, ANKRD16, C12orf71, G6PC2,
NSG1, HEATR5A, KPTN, ATP1B2, LAMA1, ARMH4, TSPAN9, ZBBX, CHST6, CNTNAP2, C19orf38, TRAF3IP3, RBM47, ERICH3, PHKB, NFE2L2, TMEM185B, GPR171, UBE2C, TG, CCDC136, FIMP1, RAB43, SLC27A2, SLC6A14,
DCDC2, MEOX1, TMEM95, ISL1, IL7R, EPB41L5, TMEM45B, NDUFAF8, FBXO17, CARD9, ATL3, PP2D1, DERA, CD53, WFIKKN1, LIN9, SLC10A6, ENGASE, TEFM, SPMAP2L, PRSS42P, NAGA, ZNF521, SRPRA, SERPING1,
TMEM255B, C5AR1, DGKK, GJD3, PELI2, C3, TXLNA, DBP, NME8, TARM1, MPPED2, MAPKAPK2, CNTFR, BCL2A1, ZNF420, SLC35G1, PHF1, CDHR2, SHANK2, PRDM5, GPC6, OAZ2, RGCC, ICAM2, ARHGEF26,
KIF23, VAT1L, LEMD2, TOMM40L, PATZ1, SSBP1, SFT2D2, APOE, KARS1, SDCBP2, SYTL3, ADH1C, FAM20C, CCDC54, KLF11, RGS14, CPTP, RHOH, CDKN3, ANKUB1, EPHA6, LSMEM1, IDO1, PLEKHF2, PRSS37,
SPON2, SEPTIN6, RGL3, IDH3G, IL10RB, PRDM16, EIF3G, ADCY4, BCL2L10, FBF1, CCL25, EBF3, SLC26A6, RCAN3, CACUL1, KRT76, TRIML1, GCKR, PCBD1, DPF3, INPP5F, HSD17B2, PRR5, ESYT3, NRTN,
SLC4A7, GJA5, SLC17A6, NEU2, PLA2G7, DRC11, HEG1, BTBD9, IZUMO3, TNS2, PTBP3, MAP3K11, SEC16A, PDK4, ATP8B2, MED31, LCN9, NUP43, ZNF551, KCNJ16, SACK1H, SMC1B, PIGT, METTL18, GAL,
NEK4, A2M, RPE65, TAS2R40, OR51E1, GCK, OGFOD3, MEF2B, CD8B, ITGB5, CAND2, PLPP4, HAUS8, TMEM128, C6orf15, ISLR, CACNB2, TNFSF8, ORC3, WDR46, TMCC2, TMEM219, INHBC, OR4C45, TAFA5,
RNF115, LRRC49, CIAO1, SERPIND1, FN1, AGPAT2, TRAM2, TSTD1, SP110, FASTKD4, CCL19, ETS1, MNMIP1, FMOD, ZFP69, PAPPA2, C1QL2, ZNHIT6, PLCH1, ABHD3, LCN10, RAB3IL1, OR51F2, FAM193A, SLC13A3,
PIERCE2, SLC26A2, DCAF4, GPR108, CREB3L3, C2, EFEMP2, CALB2, ZHX1, ARL4C, FAM90A1, EARS2, RETN, ZNF446, USP36, EHD4, ZFHX4, RABEP2, ADAM28, TMEM232, NOTO, LARP1, VPS26C, CAVIN2, MANBA,
FAIM, MMP9, PNPO, DDX59, TMEM41A, DNAJC5G, TRABD, PSPC1, HMGCS2, BIN1, PIEZO2, GIMAP6, METTL21C, OR4M1, NUTF2, NCDN, RANBP6, ASF1A, GYG1, RUFY4, TRPC5, NECTIN1, HMCES, CTLA4, SLC43A1,
ZSWIM8, DIPK1C, DDRGK1, CGNL1, RIT2, DNER, SFRP2, MAGEB18, CST3, SLAMF9, TRIM31, XKR8, CLEC6A, BTBD3, MICALL2, RLIG1, ANKRD6, KCNK13, YOD1, PITPNM1, HOXA5, C10orf62, SERPINE2, RXRB, DTNBP1,
ERICH6B, ZDHHC21, CIMAP1A, YARS1, KMT5C, ATOSB, NUP155, CBY3, CELA1, ODAD2, STK3, SDR42E1, PHF7, JADE1, RNF185, SLC5A6, PUDP, RPUSD4, PAK2, CD14, MTBP, TLR1, L2HGDH, ELOVL2, SH3BP1,
GPR151, PLLP, TMEM108, TRIM26, CBLN4, SPTA1, COL1A2, LCTL, SNRK, CCDC177, PIGC, GPRC6A, CCKAR, TRIM24, RNASE6, CCDC137, NOP53, IL1R2, TMEM207, HMCN1, NFKBIE, OOSP2, SLC8A3, AGMAT, GHSR,
LOC100652824, CMTM3, IKZF1, MRPL32, RPA2, ME2, NIF3L1, PARP16, CD84, PAQR3, UBXN2A, SMTNL2, OSR1, TMEM266, HES7, RAB34, FUNDC2, CYTH2, YAE1, TEX22, PARD6G, LGR5, TIMP2, NEXN, SLC4A9,
ADAM32, LOC101929327, BTD, CFLAR, ADA, PACSIN2, POU2AF1, DRAM2, BGN, SPTSSA, UGT1A3, ADGRG4, GJA1, CCT5, SLC4A4, UBXN11, CACHD1, SRXN1, TSHB, ALX1

Gene set: Anterior cingulate area, dorsal part, layer 6b
